Organism: Danio rerio
Source: Gene Ontology annotations
Aspect: biological process
Evidence codes: IBA biological aspect of ancestor; IEA electronic annotation

Genes annotated directly: involved in, IBA (14):
- cdc37l1 (cell division cycle 37 like 1, HSP90 cochaperone)
- dnajc5ab (DnaJ heat shock protein family (Hsp40) member C5ab)
- fkbp10a (FKBP prolyl isomerase 10a)
- fkbp4 (FKBP prolyl isomerase 4)
- hspa4l (heat shock protein family A (Hsp70) member 4 like)
- p4hb (prolyl 4-hydroxylase, beta polypeptide)
- pdcl3 (phosducin-like 3)
- pdia2 (protein disulfide isomerase family A, member 2)
- pdia3 (protein disulfide isomerase family A, member 3)
- ptges3l (prostaglandin E synthase 3 like)
- qsox1 (quiescin Q6 sulfhydryl oxidase 1)
- qsox2 (quiescin Q6 sulfhydryl oxidase 2)
- txndc5 (thioredoxin domain containing 5)
- unc45b (unc-45 myosin chaperone B)

Genes annotated directly: involved in, IEA (29):
bbs10, ccdc47, cct8, cdc123, clpxa, clpxb, cwc27, dnaja, dnajb1b, grpel2, lyrm7, mesd, mkks, nktr, pet100, ppiaa, ppic, ppifb, psmd9, ranbp2, ric3a, ric8a, ric8b, si:ch211-195b15.7, si:ch211-274f20.2,
si:ch73-278m9.1, tbcd, tsc1a, tsc1b

Genes annotated directly: involved in, IEA; IBA (8):
calr3b, zgc:122979, dnajb5, pfdn1, dnajc25, calr, pfdn4, hsp90ab1

Further genes annotated to more specific terms (13):
cryabb, dnajc2, ero1a, ero1b, hsp70.2, hspa14, hspa1b, hspa8, hspa8b, hspb9l, selenof, si:dkey-1k23.3, telo2

GO term: protein folding
The process of assisting in the covalent and noncovalent assembly of single chain polypeptides or multisubunit complexes into the correct tertiary structure.
Identifier: GO:0006457
Parent terms: is a cellular process; part of protein maturation
Child terms with annotated genes: 'de novo' protein folding (3); protein folding in endoplasmic reticulum (2); protein refolding (9)
